Organism: Gallus gallus
Source: miEAA, miRBase Seed family mature

microRNAs (2):
- gga-miR-1704
- gga-miR-1625-3p

microRNA set: CAGCAGA
